Organism: Homo sapiens
Source: Gene Ontology annotations
Aspect: biological process
Evidence codes: IDA direct assay; IEA electronic annotation; IGI genetic interaction; IMP mutant phenotype; ISS sequence or structural similarity

Genes annotated directly (44):
- CARD10 (caspase recruitment domain family member 10): involved in, IMP (part of cellular response to lipopolysaccharide; results in movement of endothelial cell of umbilical vein) PMID:24863965
- DLL4 (delta like canonical Notch ligand 4): involved in, IMP PMID:20616313; IDA (occurs in endothelial cell of umbilical vein) PMID:23388056
- HDAC5 (histone deacetylase 5): involved in, IMP PMID:19351956
- ITGB1BP1 (integrin subunit beta 1 binding protein 1): involved in, IDA PMID:20616313
- KLF4 (KLF transcription factor 4): involved in, IDA (occurs in endothelial cell of umbilical vein) PMID:20551324
- MAP2K5 (mitogen-activated protein kinase kinase 5): involved in, IEA; ISS PMID:20551324
- MEOX2 (mesenchyme homeobox 2): involved in, IGI with RNAcentral:URS0000170CF4_9606 PMID:20516212
- MIR146A (microRNA 146a): involved in, IMP (results in movement of adult endothelial progenitor cell) PMID:28727754; ISS (occurs in adult endothelial progenitor cell)
- MIR149 (microRNA 149): acts upstream of, IMP PMID:24463821
- MIR15A (microRNA 15a): involved in, IDA (occurs in endothelial cell of umbilical vein) PMID:22692216
- MIR16-1 (microRNA 16-1): acts upstream of, IMP (results in movement of endothelial cell of umbilical vein) PMID:23083510 | involved in, IDA (results in movement of endothelial cell of umbilical vein) PMID:27748453
- MIR193A (microRNA 193a): involved in, IDA (results in movement of embryonic blood vessel endothelial progenitor cell) PMID:28276476
- MIR196A1 (microRNA 196a-1): involved in, IDA (occurs in endothelial cell of umbilical vein; part of cellular response to vascular endothelial growth factor stimulus) PMID:22773844
- MIR199A1 (microRNA 199a-1): acts upstream of, IMP (results in movement of endothelial cell of umbilical vein) PMID:28358369
- MIR19B1 (microRNA 19b-1): involved in, IDA (occurs in endothelial cell of umbilical vein) PMID:22197821
- MIR200C (microRNA 200c): acts upstream of, IMP (results in movement of endothelial cell of umbilical vein) PMID:24205206
- MIR205 (microRNA 205): acts upstream of, IMP (occurs in endothelial cell; part of negative regulation of angiogenesis) PMID:23800974
- MIR206 (microRNA 206): involved in, IDA (occurs in adult endothelial progenitor cell) PMID:26175229
- MIR20A (microRNA 20a): involved in, IDA (occurs in endothelial cell of umbilical vein; part of cellular response to vascular endothelial growth factor stimulus) PMID:22696064
- MIR22 (microRNA 22): involved in, IDA (results in movement of adult endothelial progenitor cell) PMID:25323119
- MIR221 (microRNA 221): involved in, IGI with MEOX2 PMID:20516212
- MIR2355 (microRNA 2355): involved in, IDA (results in movement of adult endothelial progenitor cell) PMID:28122380
- MIR26A1 (microRNA 26a-1): involved in, IDA (occurs in endothelial cell of umbilical vein) PMID:24047927; IDA (results in movement of adult endothelial progenitor cell) PMID:25613580; IDA (occurs in endothelial cell of umbilical vein) PMID:28602162
- MIR29C (microRNA 29c): involved in, IDA (results in movement of endothelial cell of umbilical vein) PMID:26045889; IDA PMID:26175848
- MIR320A (microRNA 320a): involved in, ISS (occurs in cardiac endothelial cell)
- MIR329-1 (microRNA 329-1): acts upstream of, IMP (occurs in endothelial cell of umbilical vein; part of cellular response to vascular endothelial growth factor stimulus; occurs in endothelial cell of umbilical vein; part of cellular response to tumor necrosis factor) PMID:23878390
- MIR361 (microRNA 361): involved in, IDA (occurs in adult endothelial progenitor cell) PMID:24865854
- MIR410 (microRNA 410): involved in, IDA (results in movement of adult endothelial progenitor cell) PMID:28122380
- MIR424 (microRNA 424): involved in, IGI with RNAcentral:URS00000F6E49_9606 (part of inflammatory response; occurs in blood vessel endothelial cell) PMID:28566713
- MIR483 (microRNA 483): involved in, IMP (occurs in blood vessel endothelial cell) PMID:21893058
- MIR494 (microRNA 494): involved in, IDA (results in movement of endothelial cell of umbilical vein) PMID:28124060
- MIR495 (microRNA 495): involved in, IMP PMID:27538588
- MIR497 (microRNA 497): involved in, IDA (results in movement of adult endothelial progenitor cell) PMID:28122380
- MIR503 (microRNA 503): involved in, IGI with RNAcentral:URS00000F0F49_9606 (part of inflammatory response; occurs in blood vessel endothelial cell) PMID:28566713
- MIR885 (microRNA 885): acts upstream of, IGI with BMPR1A (occurs in microvascular endothelial cell; part of negative regulation of angiogenesis) PMID:24882581
- MIRLET7A1 (microRNA let-7a-1): acts upstream of, IDA (occurs in vein endothelial cell) PMID:30467960
- MMRN2 (multimerin 2): involved in, IDA PMID:22020326
- NOTCH1 (notch receptor 1): involved in, IDA PMID:20616313
- PDCD10 (programmed cell death 10): involved in, IMP (occurs in endothelial cell of umbilical vein) PMID:23388056
- RHOA (ras homolog family member A): acts upstream of or within, IGI with STARD13 PMID:20208559
- SPRED1 (sprouty related EVH1 domain containing 1): involved in, IEA
- STARD13 (StAR related lipid transfer domain containing 13): acts upstream of or within, IGI with RHOA PMID:20208559; IMP PMID:20208559
- TBXA2R (thromboxane A2 receptor): involved in, IGI with RNAcentral:URS00005416E3_9606 (occurs in adult endothelial progenitor cell) PMID:24558106
- THBS1 (thrombospondin 1): involved in, IMP (occurs in endothelial cell of umbilical vein) PMID:25660232

Complexes and other annotated entities (2):
- hsa-miR-146b-5p: involved in, IMP (results in movement of adult endothelial progenitor cell) PMID:28727754
- microRNA miR-17: involved in, IDA (occurs in endothelial cell of umbilical vein) PMID:23258273

GO term: negative regulation of cell migration involved in sprouting angiogenesis
Any process that decreases the frequency, rate or extent of cell migration involved in sprouting angiogenesis. Cell migration involved in sprouting angiogenesis is the orderly movement of endothelial cells into the extracellular matrix in order to form new blood vessels contributing to the process of sprouting angiogenesis.
Identifier: GO:0090051
Parent terms: is a negative regulation of blood vessel endothelial cell migration; is a regulation of cell migration involved in sprouting angiogenesis
Regulates: negatively regulates cell migration involved in sprouting angiogenesis
